positive regulation of stem cell population maintenance
Canis lupus familiaris, Gene Ontology annotations

Any process that activates or increases the frequency, rate or extent of stem cell population maintenance.

Identifier: GO:1902459
Synonyms: up regulation of stem cell maintenance; up-regulation of stem cell maintenance; upregulation of stem cell maintenance
Parent terms: is a positive regulation of developmental process; is a positive regulation of multicellular organismal process; is a regulation of stem cell population maintenance
Regulates: positively regulates stem cell population maintenance
Child terms with annotated genes: positive regulation of somatic stem cell population maintenance (2)
Aspect: biological process
Evidence codes: IEA electronic annotation

Genes annotated directly: involved in, IEA (4):
- DSG2 (desmoglein 2)
- PRDM14 (PR/SET domain 14)
- SIRT6 (sirtuin 6)
- BCLAF3 (BCLAF1 and THRAP3 family member 3)

Further genes annotated to more specific terms (2):
LBH, TP63
